Organism: Candida tropicalis MYA-3404
Source: Gene Ontology annotations
Aspect: biological process
Evidence codes: IEA electronic annotation

Genes annotated directly (1):
- YNK1 (nucleoside diphosphate kinase): acts upstream of or within, IEA

GO term: CTP biosynthetic process
The chemical reactions and pathways resulting in the formation of CTP, cytidine 5'-triphosphate.
Identifier: GO:0006241
Synonyms: CTP anabolism; CTP biosynthesis; CTP formation; CTP synthesis
Parent terms: is a nucleoside triphosphate biosynthetic process; is a pyrimidine ribonucleoside triphosphate biosynthetic process; is a pyrimidine ribonucleotide biosynthetic process; is a CTP metabolic process
